PD182055
Homo sapiens, Probes & Drugs

Targets (18):
- 1272966: biochemical pActivity 7.09
- CA: biochemical pActivity 7.53; cellular pActivity 7.53
- CA1 (carbonic anhydrase 1): biochemical pActivity 6.79
- CA12 (carbonic anhydrase 12): biochemical pActivity 8.46
- CA13 (carbonic anhydrase 13): biochemical pActivity 8.71
- CA15: biochemical pActivity 7.31
- CA2 (carbonic anhydrase 2): biochemical pActivity 7.34
- CA4 (carbonic anhydrase 4): biochemical pActivity 7.08
- CA5A (carbonic anhydrase 5A): biochemical pActivity 6.75
- CA5B (carbonic anhydrase 5B): biochemical pActivity 7.62
- CA6 (carbonic anhydrase 6): biochemical pActivity 7.26
- CA7 (carbonic anhydrase 7): biochemical pActivity 8.25
- CA9 (carbonic anhydrase 9): biochemical pActivity 7.51
- CAN2: biochemical pActivity 6.01
- CYNT: biochemical pActivity 6.9
- MTCA1: biochemical pActivity 6.21
- MTCA2: biochemical pActivity 5.49
- NCE103: biochemical pActivity 5.88
